Relations of Homo sapiens C1orf198 in curated interaction databases, through Pathway Commons

C1orf198 interacts with ACTB (BioGRID) [PMID 34079125]; ACTR1A (BioGRID) [PMID 34079125]; AHCY (IntAct) [PMID 28877994]; AKAP1 (BioGRID) [PMID 34079125]; APEX1 (BioGRID) [PMID 28986522]; ARMC6 (IntAct/BioGRID) [PMID 28514442, 33961781]; BICD2 (BioGRID) [PMID 28718761]; BID (BioGRID) [PMID 31536960]; BPNT2 (BioGRID) [PMID 33961781]; C11orf52 (BioGRID) [PMID 34079125]; CAV1 (BioGRID) [PMID 34079125]; CDC42 (BioGRID) [PMID 31871319]; CDH1 (BioGRID) [PMID 25468996]; CEP128 (IntAct/BioGRID) [PMID 26638075]; CEP170P1 (IntAct/BioGRID) [PMID 26496610]; CFTR (IntAct) [PMID 36012204]; CLIC4 (BioGRID) [PMID 31536960]; CLTA (BioGRID) [PMID 34079125]; CPQ (BioGRID) [PMID 33961781]; CTSB (BioGRID) [PMID 31536960]; CTTN (IntAct) [PMID 28877994]; DAAM1 (BioGRID) [PMID 33961781]; EGFR (IntAct/BioGRID) [PMID 35384245]; ELAVL1 (BioGRID) [PMID 19322201]; ENO1 (BioGRID) [PMID 31536960].
C1orf198 interacts with EWSR1 (BioGRID) [PMID 24999758]; EZR (IntAct/BioGRID) [PMID 29568061, 34079125]; FAS (BioGRID) [PMID 34917906]; FGFR1 (IntAct/BioGRID) [PMID 35384245]; FGFR4 (IntAct/BioGRID) [PMID 35384245]; FGL1 (IntAct/BioGRID) [PMID 26186194, 28514442, 33961781]; FOXA1 (BioGRID) [PMID 30572598]; GATD3 (BioGRID) [PMID 31536960]; GFAP (BioGRID) [PMID 34079125]; GLRX5 (BioGRID) [PMID 31536960]; HINT1 (BioGRID) [PMID 31536960]; HINT2 (BioGRID) [PMID 31536960]; HSPA1A (BioGRID) [PMID 33961781]; HSPA1B (BioGRID) [PMID 33961781]; HSPA7 (BioGRID) [PMID 33961781]; IFITM3 (BioGRID) [PMID 34709727]; IMPDH2 (BioGRID) [PMID 34079125]; INPPL1 (BioGRID) [PMID 33961781]; LACTB2 (BioGRID) [PMID 31536960]; MAPRE1 (BioGRID) [PMID 34079125]; MARCKS (BioGRID) [PMID 34079125]; MPST (BioGRID) [PMID 31536960]; NAPA (IntAct) [PMID 28877994]; NAPG (IntAct) [PMID 28877994]; NCSTN (BioGRID) [PMID 33961781].
C1orf198 interacts with NIN (BioGRID) [PMID 28718761]; NINL (IntAct/BioGRID) [PMID 26638075]; OCLN (BioGRID) [PMID 34079125]; OR52B2 (BioGRID) [PMID 33961781]; PARK7 (BioGRID) [PMID 31536960]; PCNT (BioGRID) [PMID 34079125]; PDP1 (BioGRID) [PMID 31536960]; PEX14 (BioGRID) [PMID 34079125]; PHGDH (IntAct) [PMID 28877994]; PLEKHA4 (BioGRID) [PMID 31091453]; PLEKHA7 (IntAct) [PMID 28877994]; PML (BioGRID) [PMID 34795231]; PPA2 (BioGRID) [PMID 31536960]; PRPH (BioGRID) [PMID 34079125]; RAB11FIP5 (BioGRID) [PMID 31536960]; REP15 (BioGRID) [PMID 33961781]; RHOA (IntAct/BioGRID) [PMID 31871319, 34591642]; RHOC (IntAct/BioGRID) [PMID 28514442, 33961781]; RHOD (IntAct/BioGRID) [PMID 26186194, 28514442, 33961781]; RHOF (BioGRID) [PMID 31871319]; RHOT2 (BioGRID) [PMID 32877691]; ROR2 (IntAct/BioGRID) [PMID 35384245]; RPN1 (IntAct) [PMID 28877994]; RPRD1B (IntAct) [PMID 28877994]; RPSA (IntAct) [PMID 28877994].
C1orf198 interacts with RRBP1 (IntAct) [PMID 28877994]; RSPRY1 (IntAct) [PMID 28877994]; S100P (BioGRID) [PMID 33961781]; SAFB (IntAct) [PMID 28877994]; SCLT1 (IntAct/BioGRID) [PMID 26638075]; SCO1 (IntAct/BioGRID) [PMID 29568061]; SDC4 (IntAct) [PMID 28877994]; SEC13 (IntAct) [PMID 28877994]; SEC23A (IntAct) [PMID 28877994]; SEC23B (IntAct) [PMID 28877994]; SEC24C (IntAct) [PMID 28877994]; SEH1L (IntAct) [PMID 28877994]; SEMA7A (IntAct) [PMID 28877994]; SEPHS1 (IntAct) [PMID 28877994]; SEPTIN10 (BioGRID) [PMID 34079125]; SEPTIN2 (IntAct) [PMID 28877994]; SEPTIN7 (IntAct) [PMID 28877994]; SEPTIN9 (BioGRID) [PMID 34079125]; SERPINB13 (IntAct/BioGRID) [PMID 28514442, 33961781]; SERPINH1 (IntAct) [PMID 28877994]; SET (IntAct) [PMID 28877994]; SETD1A (IntAct) [PMID 28877994]; SF1 (IntAct) [PMID 28877994]; SFPQ (IntAct) [PMID 28877994]; SGF29 (IntAct) [PMID 28877994].
C1orf198 interacts with SGTA (IntAct) [PMID 28877994]; SH3GL1 (IntAct) [PMID 28877994]; SH3KBP1 (IntAct) [PMID 28877994]; SHKBP1 (IntAct) [PMID 28877994]; SIPA1L3 (IntAct) [PMID 28877994]; SLBP (IntAct) [PMID 28877994]; SMN1 (IntAct) [PMID 28877994]; SMN2 (IntAct) [PMID 28877994]; SMTN (IntAct) [PMID 28877994]; SNRNP70 (IntAct) [PMID 28877994]; SNW1 (IntAct) [PMID 28877994]; SNX9 (IntAct) [PMID 28877994]; SORBS1 (IntAct) [PMID 28877994]; SORBS2 (IntAct) [PMID 28877994]; SPINT1 (IntAct) [PMID 28877994]; SPTAN1 (IntAct) [PMID 28877994]; SPTBN1 (IntAct) [PMID 28877994]; SQSTM1 (IntAct/BioGRID) [PMID 28877994, 34079125]; SRC (IntAct) [PMID 28877994]; SRRM2 (IntAct) [PMID 28877994]; SRRT (IntAct) [PMID 28877994]; SSR1 (IntAct) [PMID 28877994]; STIM1 (BioGRID) [PMID 34079125]; STOML2 (IntAct) [PMID 28877994]; STON2 (IntAct) [PMID 28877994].
C1orf198 interacts with SWSAP1 (IntAct) [PMID 31665741]; TJP2 (BioGRID) [PMID 34079125]; TOMM20 (IntAct/BioGRID) [PMID 29568061]; TOMM22 (IntAct/BioGRID) [PMID 29568061]; TUBA4A (BioGRID) [PMID 34079125]; TXNDC12 (BioGRID) [PMID 31536960]; UBR3 (BioGRID) [PMID 33961781]; VASP (BioGRID) [PMID 34079125]; VIM (BioGRID) [PMID 34079125]; VPS33B (BioGRID) [PMID 29778605]; XPO1 (BioGRID) [PMID 26673895]; ZRANB1 (BioGRID) [PMID 35944360]; ZYX (BioGRID) [PMID 34079125].